# ER to Golgi transport vesicle membrane

Organism: Homo sapiens
Source: Enrichr library Jensen COMPARTMENTS
Set type: proteins located in a subcellular compartment
Resource: http://compartments.jensenlab.org/

Genes (47):
VTI1B, CNIH3, FOLR1, TMED2, STX5, GOSR2, STX17, SEC24B, HLA-C, HLA-DPA1, SAR1B, HLA-DPB1, HLA-DRB5, CD59, TMED7, TMED10, SEC24A, SEC23IP, HLA-F, HLA-B, HLA-DQA2, LMAN1, HLA-G, TGFA, SCAP,
SEC13, SEC23A, VMA21, SEC23B, HLA-A, HLA-DRA, SEC31A, SEC24D, VTI1A, MCFD2, CNIH2, HLA-E, CD74, GRIA1, AREG, SEC31B, SEC24C, CNIH1, SREBF2, HLA-DRB1, USO1, B2M
